Structure: spermatocyte
Species: Mus musculus
Database: Alliance of Genome Resources curated wild-type expression
Identifier: EMAPA:31484
Parent terms: is a germ cell of testis; part of seminiferous tubule
Child terms with annotated genes: primary spermatocyte (70); secondary spermatocyte (19)
Aspect: anatomical structure

Genes expressed here (213):
- 1700013H16Rik: (TS28, immunohistochemistry) PMID:21451147; (TS28, RNA in situ) PMID:21451147
- 1700028K03Rik: (TS28, western) PMID:30949703
- 1700102P08Rik: (TS28, immunohistochemistry) PMID:33602822
- 4930434J08Rik: (TS28, RNA in situ) PMID:24048575
- 4931439C15Rik: (TS28, RNA in situ) PMID:24048575
- Acox3: (TS28, RNA in situ) PMID:12051830
- Actb: (TS28, RNA in situ) PMID:29042633; (TS28, northern) PMID:1968414
- Acvr2a: (TS28, RNA in situ) PMID:7748787
- Adad2: (TS28, immunohistochemistry) PMID:32665638
- Adam11: (TS28, RNA in situ) PMID:12088751
- Adcy10: (TS28, RNA in situ) PMID:10737962
- Akap3: (TS28, immunohistochemistry) PMID:27965440
- Arf6: (TS28, RNA in situ) PMID:21069828
- Arl4a: (TS28, RNA in situ) PMID:10980193
- Aspm: (TS28, RNA in situ) PMID:12351193
- Atf7ip2: (TS28, RNA in situ) PMID:17431699; (TS28, RNA in situ) PMID:16850184
- Atm: (TS28, immunohistochemistry) PMID:21079677
- Atr: (TS28, immunohistochemistry) PMID:23039116
- Atxn3 (ataxin 3): (TS28, immunohistochemistry) PMID:15233999
- Aurka: (TS28, RNA in situ) PMID:9205101
- Aurkc: (TS28, RNA in situ)
- Aven: (TS28, RNA in situ) PMID:12971998
- Aym1: (TS28, immunohistochemistry) PMID:15531368
- Birc5: (TS28, RNA in situ) PMID:9990045
- Brca1: (TS28, immunohistochemistry) PMID:31453335; (TS28, immunohistochemistry) PMID:26443207
- Brd2: (TS28, RNA in situ) PMID:9811568
- Btbd18: (TS28, RT-PCR) PMID:28292424
- Cacna1h: (TS28, RNA in situ) PMID:12060068
- Cadm1: (TS28, RNA in situ) PMID:16382161
- Capn11 (calpain 11): (TS28, RNA in situ) PMID:10559499
- Carm1: (TS28, immunohistochemistry) PMID:29659998
- Catsper1: (TS28, RT-PCR) PMID:25101494
- Catsper1au: (TS28, RNA in situ) PMID:29042633; (TS28, RT-PCR) PMID:29042633
- Catsperb: (TS28, RNA in situ) PMID:17478420
- Catsperg2: (TS28, RNA in situ) PMID:19516020
- Ccm2: (TS28, immunohistochemistry) PMID:26386873
- Cdk14: (TS28, RNA in situ) PMID:9547506
- Celf1 (CUGBP, Elav-like family member 1): (TS28, immunohistochemistry) PMID:17130239; (TS28, knock-in reporter) PMID:17130239
- Cep164: (TS28, knock-in reporter) PMID:31990917
- Cfap157: (TS28, RNA in situ) PMID:27965440
- Chtf18: (TS28, immunohistochemistry) PMID:18250106
- Clgn: (TS28, immunohistochemistry) PMID:21072209; (TS28, immunohistochemistry) PMID:16292313
- Col16a1: (TS28, RNA in situ)
- Crem: (TS28, immunohistochemistry) PMID:12062093
- Cst3: (TS28, RNA in situ) PMID:10707901
- Cxxc1: (TS28, immunohistochemistry) PMID:32094118; (TS28, western) PMID:32094118
- Dazl: (TS28, immunohistochemistry) PMID:9288969
- Dcp1a (decapping mRNA 1A): (TS28, immunohistochemistry) PMID:29087293
- Ddb1: (TS28, western) PMID:32094118
- Ddx25: (TS28, immunohistochemistry) PMID:32665638
- Ddx4: (TS28, immunohistochemistry) PMID:33219327; (TS28, immunohistochemistry) PMID:7991615; 1 more
- Dip2a: (TS28, knock-in reporter) PMID:26605542
- Dkkl1: (TS28, RNA in situ) PMID:11024178
- Dmc1: (TS28, RNA in situ) PMID:8602360; (TS28, immunohistochemistry) PMID:32094118; 6 more
- Dmrtc2: (TS28, RNA in situ) PMID:18391541; (TS28, immunohistochemistry) PMID:18391541
- Dnaaf6rt: (TS28, immunohistochemistry) PMID:24421334; (TS28, RNA in situ) PMID:24421334; 1 more
- Dnmt1: (TS28, western) PMID:9449671; (TS28, immunohistochemistry) PMID:9449671; 1 more
- Dnmt3a: (TS28, immunohistochemistry) PMID:15533817
- Dnmt3l: (TS28, knock-in reporter) PMID:11934864
- Dpep3: (TS28, immunohistochemistry) PMID:21724266
- Ehd1: (TS28, immunohistochemistry) PMID:10395801
- Ehmt2: (TS28, immunohistochemistry) PMID:17599069
- Emg1: (TS28, RNA in situ) PMID:20858271
- Esco2: (TS28, RNA in situ) PMID:20826732
- Ezh1: (TS28, RNA in situ) PMID:28254491
- Faap20: (TS28, knock-in reporter) PMID:25917546
- Fanca: (TS28, knock-in reporter) PMID:12913077; (TS28, RNA in situ) PMID:12913077
- Flcn: (TS28, knock-in reporter) PMID:19843504
- Foxj1: (TS28, immunohistochemistry) PMID:10423398
- Fzd9: (TS28, northern) PMID:10198163
- Gcna: (TS28, immunohistochemistry) PMID:16564520; (TS28, immunohistochemistry) PMID:18423593; 2 more
- Ggn: (TS28, western) PMID:23451117; (TS28, RT-PCR) PMID:23451117
- Gli1: (TS28, RNA in situ) PMID:16958114
- Gli2: (TS28, RNA in situ) PMID:16958114
- Gli3: (TS28, RNA in situ) PMID:16958114
- Gpx4 (glutathione peroxidase 4): (TS28, immunohistochemistry) PMID:12745070
- Gtsf1: (TS28, RNA in situ) PMID:17919994; (TS28, immunohistochemistry) PMID:17919994
- H1f6: (TS28, immunohistochemistry) PMID:26917764; (TS28, immunohistochemistry) PMID:21451147
- H2ax: (TS28, immunohistochemistry) PMID:30949703; (TS28, immunohistochemistry) PMID:29329290; 9 more
- H2bc22 (H2B clustered histone 22): (TS28, northern) PMID:2707490
- Hap1: (TS28, RNA in situ) PMID:10713390
- Hnf4g: (TS28, immunohistochemistry) PMID:10786614
- Hormad1: (TS28, RNA in situ) PMID:15567723; (TS28, immunohistochemistry) PMID:29329290; 1 more
- Hormad2: (TS28, immunohistochemistry) PMID:23039116
- Htt: (TS28, RNA in situ) PMID:8528205
- Igf2bp3: (TS28, immunohistochemistry) PMID:16049158
- Il6st (interleukin 6 signal transducer): (TS28, immunohistochemistry) PMID:12900446
- Irx1: (TS28, knock-in reporter) PMID:28746823
- Kash5 (KASH domain containing 5): (TS28, immunohistochemistry) PMID:26742488
- Kat5: (TS28, RNA in situ) PMID:17517537
- Kat8 (K(lysine) acetyltransferase 8): (TS28, RNA in situ) PMID:17517537
- Kctd13: (TS28, immunohistochemistry) PMID:36196997
- Kit: (TS28, immunohistochemistry) PMID:17599069
- Kiz: (TS28, immunohistochemistry) PMID:18423593; (TS28, RNA in situ) PMID:18423593
- Kpna2: (TS28, RNA in situ)
- Kpna3: (TS28, immunohistochemistry) PMID:17654710
- Kpna4: (TS28, immunohistochemistry) PMID:17654710
- Kpnb1: (TS28, immunohistochemistry) PMID:17654710
- Krit1: (TS28, RNA in situ) PMID:12204286
- Limk1: (TS28, immunohistochemistry) PMID:16399995
- Limk2: (TS28, immunohistochemistry) PMID:16399995
- Lipg: (TS28, RNA in situ) PMID:15576837
- Lmo4: (TS28, immunohistochemistry) PMID:15805422
- Lrrc34: (TS28, RNA in situ) PMID:22844512
- Ltbp1: (TS28, RNA in situ)
- Lyar: (TS28, RNA in situ) PMID:8491376
- Mad2l2: (TS28, immunohistochemistry) PMID:23463509
- Mageb4: (TS28, immunohistochemistry) PMID:10706124
- Map7 (microtubule-associated protein 7): (TS28, immunohistochemistry) PMID:9745708
- Mei4: (TS28, immunohistochemistry) PMID:26917764
- Meioc: (TS28, immunohistochemistry) PMID:26742488; (TS28, immunohistochemistry) PMID:28380054
- Meiosin: (TS28, immunohistochemistry) PMID:32032549
- Mlh1: (TS28, immunohistochemistry) PMID:23269666; (TS28, immunohistochemistry) PMID:32094118; 2 more
- Mok: (TS28, RNA in situ)
- Morc2b: (TS28, immunohistochemistry) PMID:29329290
- Msi1: (TS28, immunohistochemistry) PMID:24671879; (TS28, RT-PCR) PMID:24671879
- Msi2 (musashi RNA-binding protein 2): (TS28, immunohistochemistry) PMID:24671879; (TS28, RT-PCR) PMID:24671879
- Mthfr (methylenetetrahydrofolate reductase): (TS28, immunohistochemistry) PMID:24048573
- Ncoa4: (TS28, immunohistochemistry) PMID:20354146
- Ndc1: (TS28, immunohistochemistry) PMID:24045954
- Neat1: (TS28, RNA in situ) PMID:31299635
- Nek4: (TS28, RNA in situ) PMID:10393247
- Nr6a1: (TS28, knock-in reporter) PMID:19164181
- Nsmce2: (TS28, immunohistochemistry) PMID:26443207
- Nup50: (TS28, RNA in situ) PMID:10891500
- Odad3: (TS28, knock-in reporter) PMID:38920681
- Pabpc1: (TS28, immunohistochemistry) PMID:30302808
- Pam16: (TS28, immunohistochemistry) PMID:12704206
- Pde8a: (TS28, RNA in situ) PMID:9671792
- Phf6 (PHD finger protein 6): (TS28, immunohistochemistry) PMID:17698420
- Phpt1 (phosphohistidine phosphatase 1): (TS28, immunohistochemistry) PMID:19396692
- Piwil1 (piwi-like RNA-mediated gene silencing 1): (TS28, immunohistochemistry) PMID:12062093; (TS28, RNA in situ) PMID:12062093; 1 more
- Piwil2: (TS28, immunohistochemistry) PMID:19114715; (TS28, RNA in situ) PMID:11578866
- Pld3: (TS28, RNA in situ) PMID:12051830
- Polk: (TS28, immunohistochemistry) PMID:11733032
- Ppp1r11: (TS28, immunohistochemistry) PMID:17342733
- Pspc1: (TS28, immunohistochemistry) PMID:31299635
- Ptch2: (TS28, RNA in situ) PMID:16958114
- Ptpn23: (TS28, RNA in situ) PMID:12051830
- Rad51: (TS28, immunohistochemistry) PMID:30949703; (TS28, immunohistochemistry) PMID:32094118; 3 more
- Rbm11: (TS28, RT-PCR) PMID:21984414
- Rec8: (TS28, immunohistochemistry) PMID:26742488
- Rgs3: (TS28, RNA in situ) PMID:11034339
- Rhox13: (TS28, immunohistochemistry) PMID:22190708
- Rpa1: (TS28, immunohistochemistry) PMID:26917764
- Rpa2: (TS28, immunohistochemistry) PMID:31453335; (TS28, immunohistochemistry) PMID:30949703; 1 more
- Rrp15: (TS28, RNA in situ) PMID:17163456
- Rybp: (TS28, immunohistochemistry) PMID:26110923
- Sall4: (TS28, immunohistochemistry) PMID:22572102
- Scara5: (TS28, RNA in situ) PMID:16245330
- Scn11a: (TS28, RNA in situ) PMID:10623609
- Setdb2: (TS28, RNA in situ) PMID:20826732
- Sfpq: (TS28, immunohistochemistry) PMID:31299635
- Sirt1: (TS28, immunohistochemistry) PMID:17197703
- Smad4: (TS28, immunohistochemistry) PMID:27265621
- Smc3: (TS28, immunohistochemistry) PMID:26742488
- Smg1: (TS28, immunohistochemistry) PMID:32665638
- Smo: (TS28, RNA in situ) PMID:16958114
- Socs7: (TS28, RNA in situ) PMID:15494444
- Sox30 (SRY (sex determining region Y)-box 30): (TS28, immunohistochemistry) PMID:24810894
- Sox5: (TS28, RT-PCR) PMID:25101494
- Spata6: (TS28, RNA in situ) PMID:12771232
- Spi1 (Spi-1 proto-oncogene): (TS28, RT-PCR) PMID:17913791
- Spire2: (TS28, RNA in situ) PMID:20723621
- Spo11: (TS28, RNA in situ) PMID:10534402
- Srsf10: (TS28, western) PMID:17427975
- Ss18l1: (TS28, immunohistochemistry) PMID:32094118
- Stk10: (TS28, RNA in situ) PMID:8956278
- Stk17b: (TS28, RNA in situ) PMID:16517594
- Stk33: (TS28, RNA in situ) PMID:16176263; (TS28, immunohistochemistry) PMID:16176263
- Stk35 (serine/threonine kinase 35): (TS28, RNA in situ) PMID:29970477
- Stk35os1: (TS28, RNA in situ) PMID:29970477
- Stk36 (serine/threonine kinase 36): (TS28, RNA in situ) PMID:16958114
- Stra8: (TS28, immunohistochemistry) PMID:26742488; (TS28, immunohistochemistry) PMID:32032549
- Sufu (SUFU negative regulator of hedgehog signaling): (TS28, RNA in situ) PMID:10564661
- Sumo1: (TS28, immunohistochemistry) PMID:19931425
- Sun1 (Sad1 and UNC84 domain containing 1): (TS28, immunohistochemistry) PMID:19509342
- Syce2: (TS28, immunohistochemistry) PMID:30949703
- Sycp1: (TS28, immunohistochemistry) PMID:23269666; (TS28, immunohistochemistry) PMID:26742488; 5 more
- Sycp2: (TS28, immunohistochemistry) PMID:29329290
- Sycp3: (TS28, immunohistochemistry) PMID:14550528; (TS28, immunohistochemistry) PMID:10706124; 16 more
- Tcte2: (TS28, northern) PMID:9188755; (TS28, immunohistochemistry) PMID:9188755
- Tdrd1: (TS28, immunohistochemistry) PMID:17141210; (TS28, immunohistochemistry) PMID:14550528
- Tdrd5: (TS28, RNA in situ)
- Tdrd6: (TS28, immunohistochemistry) PMID:17141210
- Tdrd7: (TS28, immunohistochemistry) PMID:17141210
- Terf1: (TS28, immunohistochemistry) PMID:31453335
- Tesmin: (TS28, RNA in situ) PMID:14648882
- Tex101 (testis expressed gene 101): (TS28, immunohistochemistry) PMID:21724266; (TS28, immunohistochemistry) PMID:15689535; 2 more
- Tex12: (TS28, immunohistochemistry) PMID:30949703; (TS28, immunohistochemistry) PMID:31453335
- Tex19.1: (TS28, RNA in situ) PMID:22447323
- Tex19.2: (TS28, RNA in situ) PMID:22447323
- Tfcp2: (TS28, immunohistochemistry) PMID:27612612
- Tgfbr3: (TS28, immunohistochemistry) PMID:18236212; (TS27, immunohistochemistry) PMID:18236212
- Trim24: (TS28, immunohistochemistry) PMID:10525195
- Trip13: (TS28, immunohistochemistry) PMID:17696610
- Trp63: (TS28, immunohistochemistry) PMID:15922574
- Tssk3: (TS28, RT-PCR) PMID:11597141; (TS28, northern) PMID:11597141
- Uba1: (TS28, northern) PMID:8948595
- Uba1y (ubiquitin-activating enzyme, Chr Y): (TS28, northern) PMID:8948595
- Usp42: (TS28, northern) PMID:16904385
- Wsb2: (TS28, immunohistochemistry) PMID:17504919; (TS28, RNA in situ) PMID:17504919
- Xist: (TS28, RT-PCR) PMID:7999045
- Ybx2: (TS28, immunohistochemistry) PMID:16954378
- Ybx3: (TS28, immunohistochemistry) PMID:16954378
- Ythdc2: (TS28, immunohistochemistry) PMID:29087293; (TS28, immunohistochemistry) PMID:26742488
- Yy1: (TS28, immunohistochemistry) PMID:27612612
- Zcwpw1: (TS28, immunohistochemistry) PMID:31453335
- Zfp40: (TS28, northern) PMID:8432396; (TS28, RNA in situ) PMID:8432396
- Zfy1: (TS28, RT-PCR) PMID:1968414; (TS28, northern) PMID:1968414
- Zfy2: (TS28, RT-PCR) PMID:1968414; (TS28, northern) PMID:1968414
- Zmiz2 (zinc finger, MIZ-type containing 2): (TS28, immunohistochemistry) PMID:19931425
- Zscan21: (TS28, RNA in situ) PMID:1284028; (TS28, northern) PMID:8432396

Further genes annotated to more specific terms (43):
- Abl1 (Abl proto-oncogene 1, non-receptor tyrosine kinase)
- Canx (calnexin)
- Cbx1 (chromobox 1)
- Cdc25a (cell division cycle 25A)
- Cdc25b (cell division cycle 25B)
- Cenpc1 (centromere protein C1)
- Ciz1 (CDKN1A interacting zinc finger protein 1)
- Cracd (capping protein inhibiting regulator of actin)
- Cyp51 (cytochrome P450, family 51)
- Fam50b (family with sequence similarity 50, member B)
- Foxj2 (forkhead box J2)
- G6pd2 (glucose-6-phosphate dehydrogenase 2)
- G6pdx (glucose-6-phosphate dehydrogenase X-linked)
- Gm6687 (predicted gene 6687)
- Gmcl1 (germ cell-less, spermatogenesis associated 1)
- H3f3a (H3.3 histone A)
- Hdac1 (histone deacetylase 1)
- Ilf2 (interleukin enhancer binding factor 2)
- Ilf3 (interleukin enhancer binding factor 3)
- Kctd19 (potassium channel tetramerisation domain containing 19)
- Ksr1 (kinase suppressor of ras 1)
- Lsm14a (LSM14A mRNA processing body assembly factor)
- Manf (mesencephalic astrocyte-derived neurotrophic factor)
- Mapk10 (mitogen-activated protein kinase 10)
- Meiob (meiosis specific with OB domains)
- Mybl1 (Myb proto-oncogene like 1)
- Mybl2 (Myb proto-oncogene like 2)
- Nbn (nibrin)
- Nusap1 (nucleolar and spindle associated protein 1)
- Pbx4 (pre B cell leukemia homeobox 4)
- Pdcd10 (programmed cell death 10)
- Pnldc1 (poly(A)-specific ribonuclease (PARN)-like domain containing 1)
- Poli (polymerase (DNA directed), iota)
- Pomt1 (protein-O-mannosyltransferase 1)
- Prss21 (serine protease 21)
- Sh3gl1 (SH3-domain GRB2-like 1)
- Slx (Sycp3 like X-linked)
- Smc1b (structural maintenance of chromosomes 1B)
- Smc5 (structural maintenance of chromosomes 5)
- Suv39h1 (suppressor of variegation 3-9 1)
- Suv39h2 (suppressor of variegation 3-9 2)
- Uba6 (ubiquitin-like modifier activating enzyme 6)
- Usp25 (ubiquitin specific peptidase 25)
